GO term: double-stranded DNA helicase activity
Species: Canis lupus familiaris
Database: Gene Ontology annotations
Description: Catalysis of the reaction: ATP + H2O = ADP + phosphate, in the presence of double-stranded DNA; drives the unwinding of a DNA helix.
Identifier: GO:0036121
Synonyms: double-stranded DNA-dependent ATP-dependent DNA helicase activity; double-stranded DNA-dependent ATPase activity; dsDNA-dependent ATP-dependent DNA helicase activity; dsDNA-dependent ATPase activity
Parent terms: is a DNA helicase activity
Aspect: molecular function
Evidence codes: IEA electronic annotation

Genes annotated directly (2):
- RECQL (RecQ like helicase): enables, IEA
- UPF1 (UPF1 RNA helicase and ATPase): enables, IEA
